Set: BOSUTINIB
Species: Homo sapiens
Database: Harmonizome dataset DGIdb Drug Targets 2026
Link: https://dgidb.org/results?searchType=drug&searchTerms=BOSUTINIB
Set type: drug
Association: protein-drug associations by data aggregation and curation
Measurement: association by data aggregation

Genes (20):
STK24, ABL1, STK10, SIK3, SIK1, CAMK2G, STK4, CAMK1D, BRCA2, BCR, TXK, SIK2, SRC, TNK2, HCK, LYN, FRK, MAP4K5, FYN, BRAF
